enterotoxin
Homo sapiens, Harmonizome dataset GeneRIF Biological Term Annotations

Set type: biological term
Association: gene-biological term associations from literature-supported statements describing functions of genes
Measurement: association by literature curation

Genes (28):
- PLCB2 (phospholipase C beta 2)
- CLDN4 (claudin 4)
- CLDN1 (claudin 1)
- GUCY2C (guanylate cyclase 2C)
- RND3 (Rho family GTPase 3)
- CXCL8 (C-X-C motif chemokine ligand 8)
- NFKB1 (nuclear factor kappa B subunit 1)
- IL1B (interleukin 1 beta)
- CLDN3 (claudin 3)
- HLA-DRB4 (major histocompatibility complex, class II, DR beta 4)
- TRB (T cell receptor beta locus)
- CD28 (CD28 molecule)
- ITGA2 (integrin subunit alpha 2)
- TIMD4 (T cell immunoglobulin and mucin domain containing 4)
- TLR2 (toll like receptor 2)
- ITGA1 (integrin subunit alpha 1)
- CDC42SE2 (CDC42 small effector 2)
- ITGB1 (integrin subunit beta 1)
- MUC5B (mucin 5B, oligomeric mucus/gel-forming)
- IL6 (interleukin 6)
- DEFB4A (defensin beta 4A)
- RHOA (ras homolog family member A)
- NHERF4 (NHERF family PDZ scaffold protein 4)
- B3GAT1 (beta-1,3-glucuronyltransferase 1)
- IL5RA (interleukin 5 receptor subunit alpha)
- LAMB3 (laminin subunit beta 3)
- MAPK14 (mitogen-activated protein kinase 14)
- HLA-DRB1 (major histocompatibility complex, class II, DR beta 1)
